Gene set: MRPL21
Species: Homo sapiens
Database: Harmonizome dataset Pathway Commons Protein-Protein Interactions
Description: mitochondrial ribosomal protein L21. Mammalian mitochondrial ribosomal proteins are encoded by nuclear genes and help in protein synthesis within the mitochondrion. Mitochondrial ribosomes (mitoribosomes) consist of a small 28S subunit and a large 39S subunit. They have an estimated 75% protein to rRNA composition compared to prokaryotic ribosomes, where this ratio is reversed. Another difference between mammalian mitoribosomes and prokaryotic ribosomes is that the latter contain a 5S rRNA. Among different species, the proteins comprising the mitoribosome differ greatly in sequence, and sometimes in biochemical properties, which prevents easy recognition by sequence homology. This gene encodes a 39S subunit protein. Multiple transcript variants encoding different isoforms were identified through sequence analysis although some may be subject to nonsense-mediated decay (NMD). [provided by RefSeq, Jul 2008] (NCBI Entrez Gene Database, 219927)
Link: http://www.ncbi.nlm.nih.gov/gene/219927
Set type: interacting protein
Association: protein-protein associations from low-throughput or high-throughput protein-protein interaction data
Measurement: association by data aggregation

Genes (232):
NME4 TIMM21 MRPS15 MRPL16 PRDX4 SLC25A18 MMUT ECH1 PHB1 RPUSD3 ALDH2 TRAP1 RBFA CHCHD1 MRPL32 AFG3L2 HSPD1 MRPS22 OXA1L ATP5MG SFXN1 HSPA9 NDUFS2 AIFM1 SSBP1
TSFM MRPS23 PHB2 MCU DAP3 MRPL28 AGK MRPL20 FARS2 SUCLG1 MRPL19 ALDH1L2 MRPL15 MRPL39 CPT2 KARS1 MRPS16 PTCD1 IGF2BP2 THNSL1 PCCB MRM1 UQCRC1 SDHA ETFA
MRPL37 MRPL45 VDAC1 STOML2 MRPS18B MRPL10 MRPS14 MRPL14 ATP5F1B HSPA8 SLC25A3 HDHD5 IMMT TOP1 NSUN4 DBT MRPL2 GLUD1 UQCRC2 MRPL44 MRPL43 YARS2 ISCA1 CLPX PRDX5
HK1 DDX28 MRPL41 MTIF2 ACADVL MRRF SHMT2 MRPL17 SLC25A13 TEFM PMPCA TWNK ALDH1B1 ERLIN2 MRPS18A MALSU1 MRPL48 GADD45GIP1 GTPBP10 PTCD3 MRPS2 TARS2 FASTKD2 MRPS17 TUFM
MRPL55 SUCLG2 FAF2 AARS2 HNRNPDL PYCR2 ME2 SUCLA2 NDUFS1 TMLHE NDUFV1 MRPS24 MRPS5 MRPL18 SLC25A1 MRPL11 LETM1 C1QBP ACOT9 PGAM5 METTL17 MRPL3 SLIRP ILF2 MRPL22
MRPS27 DHX30 NDUFAF3 YME1L1 NDUFA9 PNPT1 MCAT MRPL46 VARS2 TFB1M NGRN MRPL24 CUL3 MRPL27 MRPL13 MRPS6 PDK3 TFAM COX4I1 MRPS11 SLC25A5 AP2M1 ECI1 SLC25A10 MMAB
POLDIP2 PRORP HSPA1B TRMT10C GRSF1 MRPS35 PMPCB ATP5F1A MOV10 NIPSNAP1 ALDH18A1 SLC25A11 ATP5F1C MRPL49 MRPS21 DLD ATAD3A RARS2 HADHA MRPS9 UBC TRUB2 MRPS25 ATP5PD PARS2
RCC1L SUPV3L1 MRPS28 MRPS10 MRPL50 ACAD9 SLC25A12 LRPPRC MRPL38 MRPL4 LONP1 MRPL58 MRPL54 MRPS30 RPUSD4 MRM3 MRPL12 MTG1 ABCB7 HSD17B10 SLC25A6 NDUFA13 FLAD1 NDUFS8 ATP5PB
HARS2 MRPL9 SARS2 OAT MRPL47 PUS1 NOA1 MTPAP MRPS31 SLC25A4 AASS MRPS26 NDUFS3 POLRMT TFB2M ATAD3B PUSL1 COQ8A MTRES1 MRPS7 GRPEL1 UQCRFS1 VDAC3 FASTKD1 GLDC
MCCC2 MRPL40 MRPL51 MRPS34 MRPL1 DNAJA3 ERAL1
